negative regulation of lymphocyte migration (GO:2000402)
Mus musculus, miEAA, GO Annotations indirect mature

microRNAs (16):
- mmu-let-7b-5p
- mmu-miR-101a-3p
- mmu-miR-149-5p
- mmu-miR-150-5p
- mmu-miR-155-5p
- mmu-miR-182-5p
- mmu-miR-199a-3p
- mmu-miR-214-3p
- mmu-miR-29b-1-5p
- mmu-miR-3095-3p
- mmu-miR-30e-5p
- mmu-miR-331-5p
- mmu-miR-342-5p
- mmu-miR-5098
- mmu-miR-709
- mmu-miR-881-3p
